# abnormal cortical intermediate zone morphology

Organism: Mus musculus
Source: Mouse Genome Informatics, Mammalian Phenotype annotations of single-gene genotypes

any structural anomaly of the region of the developing mammalian cortex that extends between the ventricular zone and the cortical plate (CP); normally, the IZ is a region of tangential migration of cells, and at midgestation, the lower part of the IZ develops into the subventricular zone

Genes whose perturbation gives this phenotype (10):
- Mcph1 (microcephaly, primary autosomal recessive 1): Mcph1<tm1.1Zqw>/Mcph1<tm1.1Zqw> PMID:21947081
- Arhgap11a (Rho GTPase activating protein 11A): Arhgap11a<em2(ARHGAP11B)Wbh>/Arhgap11a<+> PMID:33938018
- Eml1 (echinoderm microtubule associated protein like 1): Eml1<heco>/Eml1<heco> PMID:18562329; Eml1<heco>/? PMID:24859200; Eml1<tm1.2Ics>/Eml1<tm1.2Ics> PMID:31173351
- Ranbp1 (RAN binding protein 1): Ranbp1<Gt(S17-6E1)1.1Sor>/Ranbp1<Gt(S17-6E1)1.1Sor> PMID:25452572
- Nr2e1 (nuclear receptor subfamily 2, group E, member 1): Nr2e1<tm1Gsc>/Nr2e1<tm1Gsc> PMID:9394001
- Manf (mesencephalic astrocyte-derived neurotrophic factor): Manf<tm1a(KOMP)Wtsi>/Manf<tm1a(KOMP)Wtsi> PMID:29082311
- Hspa5 (heat shock protein family A (Hsp70) member 5): Hspa5<baffled>/Hspa5<baffled> PMID:22821687
- Bloc1s2 (biogenesis of lysosomal organelles complex-1, subunit 2): Bloc1s2<tm1Wli>/Bloc1s2<tm1Wli> PMID:27719760
- Wdfy3 (WD repeat and FYVE domain containing 3): Wdfy3<disc>/Wdfy3<disc> PMID:25198012
- Tuba1a (tubulin, alpha 1A): Tuba1a<em1Rstot>/Tuba1a<em1Rstot> PMID:31386652; Tuba1a<em2Rstot>/Tuba1a<em2Rstot> PMID:31386652; Tuba1a<em1Rstot>/Tuba1a<quas> PMID:31386652

Identifier: MP:0008457
Synonyms: abnormal IZ morphology
Parent terms: is a abnormal telencephalon development
